Fumaric acid
Homo sapiens, Harmonizome dataset MW Enzyme Metabolite Associations

A butenedioic acid in which the C=C double bond has E geometry. It is an intermediate metabolite in the citric acid cycle. (Chemical Entities of Biological Interest Ontology, CHEBI_18012)

Link: https://www.kegg.jp/entry/C00122
Set type: metabolite
Association: protein-metabolite associations from low-throughput or high-throughput metabolomics studies
Measurement: association by data aggregation

Genes (7):
- FANCA (FA complementation group A)
- SDHB (succinate dehydrogenase complex iron sulfur subunit B)
- SDHA (succinate dehydrogenase complex flavoprotein subunit A)
- ADSL (adenylosuccinate lyase)
- FH (fumarate hydratase)
- SDHC (succinate dehydrogenase complex subunit C)
- SDHD (succinate dehydrogenase complex subunit D)
